# sodium-independent organic anion transport (GO:0043252)

Organism: Caenorhabditis elegans
Source: WormEnrichr library Coexpression Predicted GO Biological Process 2018
Set type: genes predicted for the term from their co-expression with genes already linked to it

Genes (172):
faah-1, K07E3.4, cpna-1, tmem-135, ppm-2, camt-1, snf-3, cgt-1, gpd-3, bas-1, tat-2, unc-36, csq-1, smp-2, asp-5, pbo-4, nhx-4, gta-1, mbl-1, ZC190.4, egl-44, gpd-2, saeg-1, pcp-3, mans-2,
gas-1, alp-1, nhx-2, dhp-1, prdh-1, pah-1, catp-7, ctsa-2, ceh-18, ptr-23, bli-3, bcat-1, K02F3.2, cpz-2, vha-16, zipt-2.1, ctl-2, eps-8, mca-2, tpa-1, bar-1, pxl-1, sma-10, jph-1, T04B8.5,
plc-1, cnnm-2, atgp-1, Y4C6B.2, exc-5, pgp-11, slo-2, cyp-33C7, ctsa-1.1, tom-1, avr-15, nkb-3, fshr-1, mrp-1, dhcr-24, svh-2, mlk-1, sulp-7, B0303.11, mrp-2, ccch-1, fut-8, unc-43, ctsa-3.1, mgl-2,
gpa-12, pat-12, C14H10.3, mlt-7, vha-6, lev-11, mrp-3, pde-4, ncr-1, apy-1, slc-36.2, mxl-3, pmt-1, pept-1, pgp-10, pat-2, tax-6, lin-18, gon-1, daf-12, nhx-8, gtl-1, pcp-1, Y32F6A.4, Y32F6B.1,
vglu-2, hacl-1, tdo-2, fbl-1, Y38F2AR.12, AC3.5, F21D12.3, pde-6, egl-15, sdha-1, haf-4, vab-19, F54D1.6, R09F10.1, hpd-1, catp-1, egl-8, pept-3, zipt-13, dcar-1, kcc-1, dhs-28, kin-2, vha-5, acy-3,
swt-1, aagr-1, gon-2, C04E12.4, soc-2, haf-9, ace-2, sma-6, klf-1, Y47G6A.5, nhl-1, twk-8, gba-1, kin-29, abt-4, kgb-1, vha-20, F56F10.1, mlc-1, trak-1, acl-7, C31H5.6, F35C8.5, itr-1, egl-10,
egl-19, nep-2, lfe-2, R07E3.1, daf-22, pgp-3, kcc-2, C18B2.5, hif-1, acox-1.6, C38H2.2, unc-82, sma-5, vhp-1, got-1.2, dpy-31, dlk-1, adt-2, deb-1, inx-16, gcp-2.1, strt-10
